# Superior olivary complex, medial part

Organism: Mus musculus
Source: Enrichr library Allen Brain Atlas
Set type: genes expressed above or below the brain average in a brain structure
Resource: http://www.brain-map.org/

Up-regulated or higher (301):
Abcc2, Abhd10, Abhd11, Actl7b, Adam19, Adam28, Adamtsl2, Adamtsl5, Adgre1, Adgrg2, Adra2b, Adrb2, Agr2, Alg6, Alkbh4, Allc, Ankrd44, Ankrd49, Ar, Arhgap28, Arid3a, Arrdc5, Asb5, Asb9, Aspdh,
Aspg, Atf3, Atg7, Atox1, Axin1, Bbox1, Bet1, Bpifa1, Bpifb1, C14ORF119, C16ORF62, C16ORF86, C19ORF47, C1galt1, C1ORF158, C1ORF68, C20ORF196, C3ORF38, C9ORF85, Calcb, Cast, Cc2d1b, Ccdc51, Ccne2, Cd48,
Cd69, Cdc25c, Cdv3, Cela1, Chd9, Chm, Chodl, Clec11a, Cln3, Cmtm3, Cnn1, Cnot6, Col9a1, Creb3l3, CSHL1, Ctdspl, Cyp24a1, Cyp7a1, Cysltr2, Dbp, Dcun1d1, Ddit4l, Cr2, DEFB116, Dffa,
Dkk4, Dll1, Dock11, Dynlt4, E4f1, Edn3, Efna4, Emilin2, Enox2, Entpd6, Eps8l3, Etaa1, Etv6, Exosc3, Exosc4, Eya3, Fabp12, Fars2, Fbxo17, Fbxo32, Fgfr4, Folr2, Foxl1, Frg1, Fshb,
Fsip2, Fst, Gart, Gcsh, Ggcx, Grin3b, Gsdme, Gsta3, Gstm3, Gtf3c5, Gtf3c6, Gtse1, Haus4, Hmgcs2, Hmox1, Hsd17b14, Hunk, Iars2, Il17rc, Il22ra1, Il36a, Impg1, Insc, Ints2, Irak3,
Irgm1, Itih5, Itpkc, Itpr3, Kat5, Kcna10, Kcnj8, Kcnk18, Kctd5, Kdm5d, KIAA1324L, Klhl15, Klk10, Klrd1, Krcc1, Lad1, Layn, Lgals1, Lox, Lpp, Lrrc14, Lrsam1, Lsm3, Lsm5, Map2k3,
Mb, Mcam, Mecom, Metap1, Mfsd6l, Mgp, Mlana, Mospd1, Mospd3, Mthfsd, Mto1, Mvk, Nat1, Nbr1, Nhlh1, Nod2, Myc, Nrap, Nsmaf, Nsun3, Nudt7, Nup210l, Nxnl2, Oas1b, Oasl2,
Ocm, Opa3, OR1I1, Or8d4, Osbpl1a, Pabpc4, Pacrgl, Pard3, Parp16, Pcdha9, Pcyt1b, Pde6b, Pgm3, Pgr, Phf2, Phox2a, Plac8, Pld1, Plg, Popdc2, Ppih, Ppil3, Ppip5k2, Prap1, Prodh2,
Prrg4, Prrx2, Prss42, Psapl1, Ptger4, Ptpru, Pycr2, Rap2c, Rbm4b, Relb, Rpl12, Rubcnl, Rwdd2b, Rwdd4a, Ryk, S100a10, S1pr3, S1pr4, Samd11, Sarm1, Sass6, Scpep1, Sgpl1, Shcbp1, Shq1,
Skap1, Slc12a7, Slc16a10, Slc16a12, Slc18a3, Slc1a7, Slc25a15, Slc27a3, Slc28a2, Slc35f2, Slc38a4, Slc7a10, Slco1c1, Smpd2, Smurf1, Snx8, Sox21, Spaca7, Spr, Spsb2, Stab1, Steap4, Stk32a, Stk38l, Surf6,
Syce2, Syt15, Tars1, TAS2R60, Tbx15, Tekt1, Tgfb1i1, Thumpd1, Tlcd2, Tm7sf2, Tmem121, Tmem125, Tmem14c, Tmem161b, Tmem38b, Tmem39a, Tmigd1, Tnk1, Tnni3k, Tonsl, Traf7, Trdn, Trim36, Trim55, Triobp,
Tsc22d4, Tshr, Ttbk1, Ttc9c, Ttn, Txndc8, Tyw1, Ubr1, Ufc1, Upb1, Usp50, Utf1, Vkorc1, Wdr11, Wnt10b, Wnt2b, Wnt3a, Wnt8b, Zc4h2, Zcwpw2, Zfp296, Zfp3, Zfp503, Zfp90, Zkscan6,
ZNF420

Down-regulated or lower (300):
Ctsf, Mdh1, Nek8, Rpl10, Ednrb, Npm3, Tmem212, Slc22a1, Hdx, Map7d3, P4ha3, Rpgrip1l, Rint1, Slc25a38, Rilpl2, Ptpra, Safb, Ctnna2, Fam47c, Ifit1, Dusp3, Usp46, Krt1, Asb11, Ero1a,
Pdx1, Mmp24, Tnfaip3, Zfp523, Cpsf7, Zfp36l1, Lrch2, Adsl, Zfp551, Nwd1, Gpbp1, Smc4, Prss57, LOC102288414, Frmpd2, Fxyd4, Batf3, Ddx5, Rp1l1, Ntm, Mrps24, Snx15, Pinx1, Ctdsp1, Lman1,
Paf1, Zic1, Arhgap1, Bahcc1, Gmeb2, Sap130, G2e3, Stk25, Slc15a1, Plekhg6, S100a8, Cip2a, Ovgp1, Mmd, Bcor, Zmiz1, Tpm3, Catsperg2, Grin3a, C19ORF45, ZNF616, Prrt4, Caskin1, Uggt2, Klk12,
Mmrn1, Lamb1, Rpl21, Mrpl41, Smad2, Neurl2, Sorcs1, Eya2, HMP19, Pef1, Tmem202, Cnpy1, Frat2, Slc39a8, Septin12, Ppp1r11, Neurl3, As3mt, Dusp12, Nid2, Cdh19, Slc19a3, Adcyap1, Pign, ZNF43,
Il17b, Sergef, Mid1ip1, Camk2a, Il20, C14ORF93, Stx11, Mertk, Cul4b, Anpep, Kctd14, Lipf, Spag16, Aph1b, Il1rapl2, Rbm14, Nipal2, Srfbp1, Tmem179b, Zpld1, Ier3ip1, Il5ra, Srsf9, Qpctl, Capn13,
Lyplal1, Grtp1, Jam2, Sycp1, Shisa7, Ucn3, Creld2, Api5, Slc46a3, Tnrc6c, Rab5c, Cd300lb, Slc16a11, C11ORF74, Lgals2, Gbx1, Syne2, Whr1, Atp6v0a2, OR7C1, SLFN12L, Gpr33, Mlx, Stox2, Casp6,
Trim38, Fcsk, Hps1, Vash2, C3ORF18, Srpx2, Cyyr1, Itga11, Slc66a1, Plek, Kdm2a, Slc52a2, Slc16a5, Coq4, Dpy19l3, Pcp4, Chchd4, Olah, Hmg20a, Smarca1, Scn3a, Afap1l1, KIAA1598, H2ac15, Stk32b,
UGT2B7, Nudt6, Mesp1, Spata25, Gpr20, C1qb, Eps8l2, Zfp207, Nxph3, Tubb2b, Edn1, Npas2, Zfp92, Syt1, Krt79, Spin4, Zbtb37, Mei1, Rnf215, Prrc2a, Arid5a, Rarg, Ttyh3, Igsf9, P3h3,
C2ORF57, Ntrk1, Gdpd2, Adam21, Dnaaf4, Ak4, Xbp1, Igfbpl1, Vps4b, Myl2, Strc, Kbtbd12, Dnajb13, H2az2, Pdxp, Gins2, Rpf2, Gtf2a1, Slc50a1, Esm1, Sema4c, Ano1, Klhl3, Ubl3, Paqr3,
Slc6a14, Parvb, Unc5c, Il17f, Vash1, Alox15, Dnhd1, Themis, Stag3, Or4d6, Ncapg, Arhgef26, Krt8, Ncaph, Il1rap, Adamts3, Tram1l1, Cth, Tmie, Lhx9, Prkg1, Prrg3, Synj1, Tprkb, Mpp3,
Tbc1d20, Depdc1b, Rdh5, Zfp593, Cdon, Myo15a, Actrt2, Rnf169, Ctdsp2, Plpp2, Prc1, Fxyd3, Map3k15, Cck, Or1b1, Asb2, Zmym5, Smad9, Gipr, Zfp41, Mdga1, C16ORF91, Aldob, Rab43, Mapk8ip3,
Pcdhga5, Smarcc2, Rev3l, Smpd3, Usp34, Il23a, Polr2d, Nalf1, Vrk1, Ntsr2, Malt1, Htatsf1, Npr1, Upk1a, Zfp14, Lrrtm2, Cxcl14, Vamp4, Pisd, Aco2, Ip6k1, Wdr43, Arglu1, Fuca1, Sema3f
